haploid
Homo sapiens, Harmonizome dataset GeneRIF Biological Term Annotations

Set type: biological term
Association: gene-biological term associations from literature-supported statements describing functions of genes
Measurement: association by literature curation

Genes (10):
- FANK1 (fibronectin type III and ankyrin repeat domains 1)
- DAZ1 (deleted in azoospermia 1)
- CDKN2B-AS1 (CDKN2B and CDKN2A antisense cis and trans regulatory RNA 1)
- ARL6IP5 (ARF like GTPase 6 interacting protein 5)
- BOLL (boule RNA binding protein)
- DAZL (deleted in azoospermia like)
- MTAP (methylthioadenosine phosphorylase)
- PLP2 (proteolipid protein 2)
- ESR2 (estrogen receptor 2)
- CDKN2A (cyclin dependent kinase inhibitor 2A)
